Relations of Homo sapiens SPG7 in curated interaction databases, through Pathway Commons

SPG7 interacts with A4GNT (BioGRID) [PMID 33961781]; ACOT1 (BioGRID) [PMID 33961781]; AP3S1 (IntAct/BioGRID) [PMID 28514442]; APLNR (IntAct/BioGRID) [PMID 28514442, 33961781]; AQP12B (BioGRID) [PMID 33961781]; AQP3 (BioGRID) [PMID 33961781]; ART3 (BioGRID) [PMID 26186194]; ATP2A1 (BioGRID) [PMID 33961781]; ATP2A3 (BioGRID) [PMID 33961781]; B3GNT3 (BioGRID) [PMID 33961781]; BDKRB2 (IntAct/BioGRID) [PMID 28298427]; BRINP2 (BioGRID) [PMID 33961781]; BSG (BioGRID) [PMID 33961781]; CCNDBP1 (IntAct/BioGRID) [PMID 25416956]; CD79A (IntAct/BioGRID) [PMID 28514442]; CERK (IntAct/BioGRID) [PMID 26496610]; CLEC16A (BioGRID) [PMID 36538041]; CLEC4E (BioGRID) [PMID 33961781]; CPA5 (IntAct/BioGRID) [PMID 28514442]; CRELD1 (BioGRID) [PMID 33961781]; CXCR4 (BioGRID) [PMID 33961781]; CYSRT1 (IntAct/BioGRID) [PMID 32296183]; ELF3 (IntAct) [PMID 17353931]; EMC2 (IntAct/BioGRID) [PMID 26496610]; ESR2 (BioGRID) [PMID 29509190].
SPG7 interacts with FAF2 (BioGRID) [PMID 26186194]; FAM174A (IntAct/BioGRID) [PMID 28514442, 33961781]; FCGR3A (BioGRID) [PMID 33961781]; FCN3 (BioGRID) [PMID 33961781]; FFAR1 (BioGRID) [PMID 33961781]; GCGR (BioGRID) [PMID 33961781]; GPR12 (BioGRID) [PMID 33961781]; GPR182 (BioGRID) [PMID 33961781]; GPR45 (BioGRID) [PMID 33961781]; GPR55 (BioGRID) [PMID 26186194, 33961781]; HDAC10 (IntAct/BioGRID) [PMID 28514442]; HLA-DQA1 (BioGRID) [PMID 33961781]; HNRNPK (IntAct/BioGRID) [PMID 25416956, 32296183]; HNRNPR (BioGRID) [PMID 22939629]; HS2ST1 (BioGRID) [PMID 33961781]; HSF2BP (IntAct/BioGRID) [PMID 32296183]; HTR3C (BioGRID) [PMID 26186194]; ISLR (IntAct/BioGRID) [PMID 26186194, 28514442, 33961781]; ITM2A (IntAct/BioGRID) [PMID 28514442]; KHDRBS2 (IntAct/BioGRID) [PMID 25416956]; KIF14 (BioGRID) [PMID 31586073]; KRT40 (IntAct/BioGRID) [PMID 25416956]; KRTAP10-3 (BioGRID) [PMID 25416956]; KRTAP10-7 (IntAct/BioGRID) [PMID 25416956]; KRTAP10-9 (IntAct/BioGRID) [PMID 25416956].
SPG7 interacts with KRTAP4-12 (IntAct/BioGRID/HPRD) [PMID 16189514]; KRTAP5-9 (IntAct/BioGRID) [PMID 21516116]; LPAR4 (IntAct/BioGRID) [PMID 28514442, 33961781]; LPCAT4 (IntAct/BioGRID) [PMID 28514442, 33961781]; LRIF1 (BioGRID/HPRD) [PMID 16169070]; LZTS2 (IntAct/BioGRID) [PMID 25416956]; MAIP1 (BioGRID) [PMID 27499296]; MAPK6 (IntAct/BioGRID) [PMID 21900206]; MAS1 (IntAct/BioGRID) [PMID 28514442, 33961781]; MDFI (IntAct/BioGRID/HPRD) [PMID 16189514, 25416956, 32296183]; MFSD4A (BioGRID) [PMID 33961781]; MGARP (BioGRID) [PMID 33961781]; MKRN1 (BioGRID) [PMID 31640799]; MLNR (BioGRID) [PMID 33961781]; MRGPRX4 (BioGRID) [PMID 33961781]; MSH5 (BioGRID) [PMID 33961781]; MTUS2 (IntAct/BioGRID) [PMID 21516116, 25416956]; NAAA (BioGRID) [PMID 33961781]; NBPF19 (BioGRID) [PMID 32296183]; NDUFB9 (IntAct/BioGRID) [PMID 26186194, 28514442, 33961781]; NOTCH2NLA (IntAct/BioGRID) [PMID 25416956, 32296183]; NOTCH2NLC (IntAct) [PMID 32296183]; OCIAD1 (BioGRID) [PMID 33961781]; P2RY8 (BioGRID) [PMID 33961781]; PDK1 (IntAct/BioGRID) [PMID 26496610].
SPG7 interacts with PGAP3 (BioGRID) [PMID 33961781]; PHETA1 (IntAct/BioGRID) [PMID 28514442, 33961781]; PLEKHA4 (BioGRID) [PMID 31091453]; PLSCR1 (IntAct/BioGRID/HPRD) [PMID 16189514]; PNMA1 (IntAct/BioGRID) [PMID 21516116, 25416956, 32296183]; PSME3 (IntAct/BioGRID) [PMID 25416956]; PSTPIP1 (IntAct/BioGRID) [PMID 25416956]; PTCH1 (BioGRID) [PMID 33961781]; RALY (IntAct/BioGRID/HPRD) [PMID 16169070]; RAMP3 (BioGRID) [PMID 33961781]; RBPMS (IntAct/BioGRID) [PMID 25416956]; RHOG (BioGRID) [PMID 31871319]; RIF1 (IntAct) [PMID 16169070]; RIGI (BioGRID) [PMID 32513696]; SAAL1 (BioGRID) [PMID 33961781]; SASH1 (BioGRID) [PMID 30480076]; SDF4 (BioGRID) [PMID 26186194]; SFXN2 (BioGRID) [PMID 22939629]; SLC1A1 (BioGRID) [PMID 33961781]; SLC22A4 (BioGRID) [PMID 33961781]; SLC22A9 (BioGRID) [PMID 33961781]; SLC25A3 (BioGRID) [PMID 22939629]; SLC2A1 (BioGRID) [PMID 33961781]; SLC2A12 (IntAct/BioGRID) [PMID 28514442]; SLC2A4 (BioGRID) [PMID 33961781].
SPG7 interacts with SPATS1 (IntAct/BioGRID) [PMID 21988832]; SPG11 (IntAct); SRSF3 (BioGRID) [PMID 22939629]; STAMBP (IntAct/BioGRID) [PMID 21988832]; SV2A (BioGRID) [PMID 33961781]; SYP (BioGRID) [PMID 33961781]; THTPA (BioGRID) [PMID 33961781]; TMEM184A (BioGRID) [PMID 33961781]; TOP3B (BioGRID) [PMID 35748872]; TRIM28 (IntAct/BioGRID/HPRD) [PMID 16169070]; TRIM67 (BioGRID) [PMID 36215168]; TUBA4A (BioGRID) [PMID 33961781]; ZC3H18 (BioGRID) [PMID 29298432]; ZNF585A (BioGRID) [PMID 26496610].
SPG7 is in a complex with PPIF (CORUM) [PMID 26387735]; VDAC1 (CORUM) [PMID 26387735].